APBB1 (amyloid beta precursor protein binding family B member 1)
Homo sapiens, TFLink, small- and large-scale evidence

Targets (1):
- GMPS (guanosine monophosphate synthase)
